# Autosomal dominant intermediate Charcot-Marie-Tooth disease type E ORPHA:93114

Organism: Homo sapiens
Source: Enrichr library Orphanet Augmented 2021
Set type: genes associated with a disease
Resource: http://www.orphadata.org/

Genes (101):
ACTN1, ACTN4, AGRN, AP2A1, ARFGAP1, ARHGDIA, ATN1, BCL9L, BMP1, BTBD2, CAPN1, CAPN15, CASKIN2, CD151, CDC42BPB, CDC42EP1, CENPB, CEP170B, CIC, CLCN7, CLUH, CNOT12, CORO1B, CYB5R3, DPP9,
DVL1, EHD2, EPN1, FBXW5, FURIN, GAS2L1, GIPC1, HGS, HSPB1, HSPG2, INF2, INPPL1, INTS1, KIF1C, KIFC3, LMNA, LTBP3, LZTS2, MAFK, MAP3K11, MAP3K6, MGAT4B, MICALL2, MINK1, MROH1,
MYH9, MYO1C, NCOR2, NELFB, NHERF2, NIBAN2, PACS2, PCNX3, PFKL, PIEZO1, PIP5K1C, PLCB3, PLEC, PLOD3, PLXNB2, PLXNB3, PNPLA6, PPDPF, PPP1R12C, PPP1R16A, PPP1R37, PRKCSH, PRR12, PTPN23, PYGB,
RAB11FIP3, RPS6KA4, RRAS, RRBP1, SAMD4B, SCAF1, SCRIB, SDF4, SELENON, SH3GL1, SLC38A10, SLC4A2, SLC9A1, SMTN, SORBS3, SSH3, SYMPK, TAOK2, TBC1D9B, TNRC18, TPCN1, TSPAN4, TTYH3, ZDHHC8, ZMIZ2,
ZNF358
